Clostridium botulinum A str. ATCC 19397: curated Gene Ontology annotations
Source: UniProt-GOA
Evidence codes: ISS sequence or structural similarity

glycerol kinase activity (molecular function, GO:0004370)
- glpK (Glycerol kinase): enables, ISS

peptidoglycan glycosyltransferase activity (molecular function, GO:0008955)
- pbpA (Penicillin-binding protein 1A): enables, ISS

serine-type D-Ala-D-Ala carboxypeptidase activity (molecular function, GO:0009002)
- pbpA: enables, ISS

glycerol metabolic process (biological process, GO:0006071)
- glpK: involved in, ISS
